Organism: Homo sapiens
Source: DisGeNET, all sources
Class: Disease or Syndrome

Score 0.3 or more (1):
- SH3TC2 (SH3 domain and tetratricopeptide repeats 2)

Score below 0.1, mostly text-mined (5):
- ITGA6 (integrin subunit alpha 6)
- PMP22 (peripheral myelin protein 22)
- SOX10 (SRY-box transcription factor 10)
- RAB11A (RAB11A, member RAS oncogene family)
- KIF20A (kinesin family member 20A)

Disease: CHARCOT-MARIE-TOOTH DISEASE, TYPE 4C
UMLS: C1866636
